Organism: Homo sapiens
Source: Harmonizome dataset HMDB Metabolites of Enzymes
Set type: metabolite
Association: protein-metabolite associations by manual literature curation
Measurement: association by literature curation

Genes (34):
- APOA1 (apolipoprotein A1)
- APOA4 (apolipoprotein A4)
- APOA5 (apolipoprotein A5)
- APOB (apolipoprotein B)
- APOC3 (apolipoprotein C3)
- APOE (apolipoprotein E)
- CD36 (CD36 molecule (CD36 blood group))
- CEL (carboxyl ester lipase)
- CES1 (carboxylesterase 1)
- CETP (cholesteryl ester transfer protein)
- CPT1A (carnitine palmitoyltransferase 1A)
- CPT1B (carnitine palmitoyltransferase 1B)
- CPT2 (carnitine palmitoyltransferase 2)
- DGAT1 (diacylglycerol O-acyltransferase 1)
- DGAT2 (diacylglycerol O-acyltransferase 2)
- LIPA (lipase A, lysosomal acid type)
- LIPC (lipase C, hepatic type)
- LIPE (lipase E, hormone sensitive type)
- LIPF (lipase F, gastric type)
- LIPG (lipase G, endothelial type)
- LPL (lipoprotein lipase)
- MGLL (monoglyceride lipase)
- MOGAT1 (monoacylglycerol O-acyltransferase 1)
- MOGAT2 (monoacylglycerol O-acyltransferase 2)
- MOGAT3 (monoacylglycerol O-acyltransferase 3)
- MTTP (microsomal triglyceride transfer protein)
- P4HB (prolyl 4-hydroxylase subunit beta)
- PLB1 (phospholipase B1)
- PNLIP (pancreatic lipase)
- PNLIPRP1 (pancreatic lipase related protein 1)
- PNLIPRP2 (pancreatic lipase related protein 2 (gene/pseudogene))
- PNPLA3 (patatin like domain 3, 1-acylglycerol-3-phosphate O-acyltransferase)
- PNPLA4 (patatin like domain 4, phospholipase and triacylglycerol lipase)
- SLC27A1 (solute carrier family 27 member 1)

Set: TG(18:1(11Z)/14:1(9Z)/18:2(9Z,12Z))
Link: http://www.hmdb.ca/metabolites/HMDB49225
